PMC5803214-41598 2018 20791 MOESM3 ESM.xlsx-HIV-1 Vs Uninfected Control up-Unnamed 4
Homo sapiens, Enrichr library Rummagene signatures

Study: PMC5803214
Set type: gene sets mined from supplementary tables of open-access papers
Resource: https://rummagene.com/

Labelled up (203):
KMT2E, ZMYM2, CGB8, ATXN10, ERFE, HLA-DOA, EBF4, TAS2R33, VGLL1, DENR, PCDHB4, SGO1, NHLH2, NTSR1, CGB7, ELMOD3, ASMT, MYRIP, TPM3, AP1S3, PRPF39, KRT6A, PKNOX2, CDK15, TAS2R43,
NIBAN3, KRTAP10-12, MSMB, OR5H1, ZSCAN22, FAM186A, CGB1, LHB, PCDHA11, VWA5B1, ST8SIA4, BARX2, HAS1, KRTAP10-2, CHIT1, OR2J3, OR2M7, ZDHHC8, OR2J2, CRIP1, KIF4B, PROKR2, GSTM5, KRTAP10-5, TAS2R45,
TTC24, M1AP, SNTG1, PRSS16, TMEM40, CGB3, OR2M5, PLEKHH1, FAAH, PYCR1, PHF20L1, PNMA8B, SACK1G, UMODL1, PHLDA1, OR1D4, OR1D5, NAPRT, FXYD4, OR1I1, ARHGAP17, UBE2M, COL20A1, KRT6C, MMP10,
TAS2R30, PRKAR1B, KRT35, KRTAP1-5, TAS2R20, KRT6B, STRC, SLC22A17, CECR2, SLC25A16, CLDN12, TAS2R19, KRTAP3-3, TIPE1, DDX54, FIBIN, OR2M3, INTU, OR2J1, PTGER3, ZSCAN20, CCNK, LRRD1, ARHGDIG, ALOX5AP,
KIF4A, TAS2R36, SRGAP2, TSSK1B, SOWAHA, AHDC1, KRTAP10-11, RCL1, OR1D2, SLC30A10, OR2M2, ARHGAP42, CASTOR1, ARHGEF28, LCE1C, GSTM1, KRTAP1-3, CHRNA1, ATOH7, KRTAP1-4, OXR1, VSIG4, ZC3H12D, KRTAP10-1, FSTL5,
MOBP, CIDEA, CDC14B, PNLIPRP1, KRTAP10-8, SLC17A6, IMPG1, COLGALT2, GPM6B, FCRL3, NAP1L4, TYRP1, OR5H15, FETUB, NLGN2, CDH7, CDC14C, CGB5, KRTAP10-10, GPX6, KRTAP10-9, GTF3C3, CNST, PTK2B, ANKS4B,
NALCN, TSSK1A, OR5H2, KRT74, KRTAP1-1, SPHKAP, LCE1E, CASKIN1, LRP1, MBD5, CGB2, GLDN, SLC10A4, POLR2F, BORCS8, DIO2, FCRL5, OR5H8, YY1AP1, RAD21L1, SIX2, LCE1B, SERINC4, KSR2, TAS2R31,
STRCP1, TAS2R50, ELN, BAIAP2L1, IHH, TAS2R46, LENEP, SYCE2, KRTAP10-6, WDR93, ADAP1, TM4SF1, EFCAB10, KLHL29, ATG9B, SHANK2, GON4L, TAF3, AADACL3, PRDM2, ZNF780A, OR1C1, RBM14-RBM4, PSMD10, CDHR1,
KRTAP10-4, RBM14, KRTAP10-3
